# positive regulation of protein autophosphorylation (GO:0031954)

Organism: Rattus norvegicus
Source: miEAA, GO Annotations indirect mature

microRNAs (5):
- rno-let-7d-5p
- rno-miR-150-5p
- rno-miR-203a-3p
- rno-miR-29a-3p
- rno-miR-29b-3p
